Organism: Homo sapiens
Source: miEAA, NPInter precursor

microRNAs (2):
hsa-mir-6838, hsa-mir-107

microRNA set: NONHSAG031837
